# ZNF367 (zinc finger protein 367)

Organism: Homo sapiens
Source: TransmiR v3, ChIP-seq

Level 1: binding at a predicted promoter (11):
hsa-mir-10396a, hsa-mir-12136, hsa-mir-1302-10, hsa-mir-1302-3, hsa-mir-153-1, hsa-mir-3648-2, hsa-mir-4709, hsa-mir-4793, hsa-mir-486-1, hsa-mir-6859-2, hsa-mir-7-3

Level 2: binding at a promoter supported by high-throughput data (4):
- hsa-mir-6859-3
- hsa-mir-1253
- hsa-mir-4485
- hsa-mir-3680-1
